# developmental and epileptic encephalopathy 57

Organism: Xenopus laevis
Source: Alliance of Genome Resources disease annotations
Evidence codes: IEA electronic annotation

A developmental and epileptic encephalopathy characterized by onset in the first days or months of life of refractory multifocal seizures, global developmental delay with hypotonia, variably impaired intellectual development, and poor or absent language that has material basis in heterozygous mutation in the KCNT2 gene on chromosome 1q31.

Associated genes (2):
- kcnt2.L (potassium channel, sodium activated subfamily T, member 2 L homeolog): implicated via orthology, IEA based on KCNT2 (Hsa)
- kcnt2.S (potassium channel, sodium activated subfamily T, member 2 S homeolog): implicated via orthology, IEA based on KCNT2 (Hsa)

Identifier: DOID:0080284
Synonyms: DEE57; early infantile epileptic encephalopathy 57; EIEE57; KCNT2-RELATED DISORDER
Parent terms: is a early infantile epileptic encephalopathy; is a autosomal dominant disease; is a developmental and epileptic encephalopathy
